Alligator sinensis: curated Gene Ontology annotations
Source: UniProt-GOA
Evidence codes: ISS sequence or structural similarity

cytoskeleton (cellular component, GO:0005856)
- J7H0T4 (Beta-actin): located in, ISS

dense body (cellular component, GO:0097433)
- J7H0T4: located in, ISS

focal adhesion (cellular component, GO:0005925)
- J7H0T4: located in, ISS

plasma membrane (cellular component, GO:0005886)
- J7H0T4: located in, ISS

negative regulation of appetite (biological process, GO:0032099)
- K7SA47 (Glucagon / GIP / secretin / VIP family domain-containing protein): involved in, ISS
